Organism: Homo sapiens
Source: Enrichr library DGIdb Drug Targets 2024
Set type: protein targets of a drug or compound
Resource: https://dgidb.org/

Genes (11):
A12M4 A1BG A2M ABCB7 ABCD1 ABL2 ALDH1A1 ALDH2 AOC1 HTR2C PZP2P

Gene list: IUPHAR.LIGAND:52
